Organism: Candidozyma auris
Source: Gene Ontology annotations
Aspect: cellular component
Evidence codes: IEA electronic annotation

Genes annotated directly: located in, IEA (7):
- B9J08_004339
- ACT1 (actin)
- B9J08_001868
- CNA1
- B9J08_000984
- B9J08_002829
- B9J08_001463

GO term: mitotic actomyosin contractile ring, intermediate layer
The region of the mitotic actomyosin ring in between the proximal layer and the actin filament layer. This region contains the accessory protein network, some actin filaments and connections between the proximal layer and the actin filament layer.
Identifier: GO:0120105
Synonyms: actomyosin contractile ring, intermediate layer
Parent terms: is a cellular anatomical structure; part of mitotic actomyosin contractile ring
